Set: PMC5521104-12957 2017 1194 MOESM5 ESM.xls-up mRNA-GeneSymbol
Species: Homo sapiens
Database: Enrichr library Rummagene signatures
Study: PMC5521104
Set type: gene sets mined from supplementary tables of open-access papers
Resource: https://rummagene.com/

Labelled up (232):
ABAT ABCD1 ABHD17A ACOX2 ACSL4 ADAM11 ADAM32 AIFM3 ALS2CL AMT ANAPC10 AP5S1 APBB3 ARC ASPSCR1 ATAD3A ATAD3B ATAD3C ATP2C1 ATP5MC1 AVPI1 B3GALNT2 BAIAP2 BAIAP3 BAK1
BBLN BCAR1 BCL2A1 BET1L BMP1 BOLA3 BSND BSX C1QTNF6 CALY CARD9 CATSPERH CATSPERQ CBFA2T3 CCDC61 CCDC7 CCDC80 CCER2 CDK15 CENPI CIAO3 CLDN9 COL11A2 COL23A1 COMMD1
CROCC CRTC1 CTSG CYP1B1 CYP26C1 DCAF15 DDAH1 DDC DDX51 DIO3 DMKN DNAJB2 DOCK7 DPM2 DRC7 DUSP8 ECSIT EIF6 ELAPOR1 ELOB EME2 EMILIN1 EN2 ENTREP1 ERBIN
EXPH5 FAM25A FAM25C FAM25G FBXO25 FCMR FERD3L FGD4 FLNA FNDC3B FOSB GADD45B GATD1 GRIN1 GSG1 H2AX H2BC1 HAMP HBA1 HBA2 HBQ1 HCK HES7 HOXA10 HSPG2
HYI IFITM5 IKZF2 IQCN IRF7 ISLR KATNB1 KIFC2 KREMEN1 KRT35 L3HYPDH LENG8 LIN37 LIPT2 MAD2L2 MAMDC4 MAP1LC3A MATN1 MC1R MEA1 MELTF MOCS1 MROH1 MRPL4 MRPL43
MRPL49 MST1 MST1L MT1X MT2A MTG1 MYH14 MYO15B NANOS2 NEXN NKX2-5 NOS3 NUS1 OFD1 OGFOD2 OMP OR5AS1 OSM OVGP1 PAM16 PAPLN PATJ PDLIM2 PDZK1IP1 PEMT
PEX1 PFDN4 PGGHG PI4KA PKD1 PLA2G4F PLEC POLQ PPA2 PRKCG PRSS57 PSMB11 PTPRK PYY PYY3 RBAK RBM15 RFX8 RHBDD3 RHBG RLN3 RNF123 RNF207 ROBO3 RPL18A
RPL28 RPL39 RPL7 RPS2 RPS9 RUFY4 SAMD4A SANBR SBNO1 SCNM1 SCUBE1 SELENOM SFI1 SGF29 SH2D5 SHROOM4 SLC22A7 SLC34A1 SLC39A7 SLC67A1 SLC6A18 SLC6A19 SMG1 SMIM29 SMYD3
SNAI1 SPINK7 ST3GAL3 STAC3 SYCE1L SZT2 TCTA TEKTIP1 TFPT THBS1 TMC4 TMC8 TMEM191B TMEM191C TMEM210 TMEM50B TPR TRAK1 TRMT61A TTC16 UFSP1 UHRF2 USE1 UTF1 VAC14
VGLL3 VPS51 WDR87 XPR1 ZC3HAV1 ZNF585A ZNF585B
